# rno-miR-28-3p

Organism: Rattus norvegicus
Source: miRDB v6.0
Method: targets predicted by MirTarget, scored from 50 to 100; a score above 80 is most likely real

Predicted targets, score 80 to 90 (15):
Abcb11 Acyp2 Arf6 Cacna1g Fam168b Fstl5 Lrp11 Marchf6 Mmp20 Rbms1 Rp2 Runx1t1 Slc26a3 Tcf20 Vim

Predicted targets, score 90 to 100 (5):
Aadac, Arap2, Efemp1, Gpx6, Zfp91
